ZNF592 (zinc finger protein 592)
Homo sapiens, ChEA3 tissue library, ovary

Content: genes co-expressed with the factor in samples of this tissue

Co-expressed genes (300):
MROH1, URGCP, KRT37, SLC9A8, TMX2-CTNND1, CFAP91, FAM3A, EP400, OSTCP8, IL17RE, OR7E159P, RP11-760D2.13, RP11-365D9.1, PLD4, MTCO2P11, RP11-30P21.2, CLDN18, PRMT2IP, XPO6P1, EFCAB14P1, CTD-2014N11.2, MKNK2P1, SEPTIN7P9, GPN2, PBX2P1,
RP11-665E10.5, OR7E89P, VN1R76P, ZSWIM5P1, OR4A41P, RP11-688H10.1, ZFRP1, RP11-629B11.4, RP11-395A23.1, RP11-91J3.1, CDC27P1, SRPK2P1, TRAV1-1, MTND5P35, CEACAMP9, SPATA31D2P, OR5B3, MED15P6, GCSHP2, KRT18P51, CTD-2381F24.1, TMEM196, FTH1P22, ZNF177, KLHL10,
CTD-2158P22.1, POLE, MFSD1P1, RP11-1082I11.2, ANKK1, SKP1P3, HNRNPA1P49, DPRXP3, RP11-864G5.1, LINC00266-2P, RP11-64C12.3, PIGUP1, RP11-18M17.1, OR4E2, CDK10, RP3-425P12.4, OR7E116P, ARHGAP40, ZPBP2, RPL10AP1, RPL36AP43, DPH3P1, RLIMP1, SPANXN1, AC105342.1,
CSMD2, RABEP2, AC004987.9, MYT1, TRPV4, RP11-369K16.1, UBE2V1P6, RPL7AP26, RAB17, OR6V1, DNAJC8P1, SEPTIN14P19, AC009963.5, ANKDD1B, WFDC11, RPL23AP25, ACSF3, H2AZP4, KCNK4, MTND1P28, RP11-503N18.5, TMEM207, RP11-428G5.7, TRAPPC9, BCAS2P2,
P2RY10, GTF2IRD2P1, TRIM60P18, MECP2, ZNF831, OR14J1, SMARCB1, AE000660.4, FABP2, ABCG1, RP11-23F23.3, KRT8P31, CD33, GAPDHP71, MTSS2, NPAS1, DGCR6, SCLY, PMS2P4, ANKRD11, TRAV8-3, RP4-593M8.1, ZNF75BP, PRKG1, AKT1,
GPR18, ABCA2, SF1, FAM120A2P, FAR1P1, SETD1A, ZC3H4, FMC1-LUC7L2, UBAP1L, RAB35, RTEL1P1, CASTOR3P, VPS18, AC005517.3, ADCY3, RP11-486B10.4, AGAP1, SLC2A11, RP13-401N8.3, PDE4A, PTH1R, LEMD2, HNRNPA3P11, SHANK3, HSFX1,
DDX43P1, RP11-69L16.6, SCAMP4, ASCL3, AP000349.1, AP000349.2, METTL22, PIGL, WWP2, SPDYE14, SPDYE6, C3orf86P, PRPF6, ZBTB42, ISM1, SPTBN2, SETD1B, ZNF236, ALS2CL, TESK1, FXYD7, OR2A13P, PIK3AP1, RP11-3K24.1, TSPAN9,
SHANK1, MTND5P6, SH3D19, SRCAP, POLR3E, LRRC18, BRF1, FAM8A4P, GID4, PLXNB2, TFEB, ZDHHC8, PALD1, ZNF710, MX2, TNK2, RP11-146E13.5, GOLGA6L17P, BP-2171C21.6, SMAP2, LA16C-60H5.7, CTB-10G5.1, BTBD10P1, RP11-103C3.2, VN2R17P,
SNED1, CTD-2583A14.10, CD164L2, RP11-452G18.1, CHSY3, OR4A19P, MTCL2, RP1-196A12.1, ZNF10, CNN2P4, CTU2, DAB2IP, ZCWPW1, OSBPL7, CNOT12, ZNF740, CLPTM1, HIC1, ANAPC2, SHISAL1, TMEM127, TIMELESS, OR4K7P, NUMA1, AP000347.2,
MLXIP, MUC5AC, PANO1, EIF2B1, GMPPB, KDM6B, CSNK1D, RP4-659I19.1, GABRE, SDK2, ZNF696, STK11, DOCK10, RAMP2, RP11-96J19.4, VAC14, ZNF224, CLEC3A, PACS2, SGSM2, RP11-511I11.1, PDLIM2, YWHAEP7, COLEC12, GRK2,
AC019070.1, EXOC3, FAM193B, PCNX3, ITPR3, RAI1, OR7E100P, CBX7, SDCBP2P1, WBP2NL, CEP170B, GRPEL2P2, CACNG8, AC090602.2, ZBTB45, CCDC106, CPXM2, MYH14, TBC1D22A, CASZ1, RARA, MEGF10, CTD-2192J16.24, GTPBP1, IL18BP,
MYO15B, KDM2A, TRAPPC12, NCOR2, TOP3B, SNAPC5, PANK4, CTD-2313D3.1, DMPK, MYBBP1A, MYOM3, PARP10, AC136352.3, CFAP410, RP11-686G8.1, SKI, GTF3C1, ITM2BP1, FREY1, RAD51L3-RFFL, VPS51, CCNJ, KMT2D, NPAS3, CAMKK2
